GO term: ammonium channel activity
Species: Caenorhabditis elegans
Database: Gene Ontology annotations
Description: Enables the energy-independent facilitated diffusion of ammonium through a transmembrane aqueous pore or channel.
Identifier: GO:0008519
Parent terms: is a channel activity
Aspect: molecular function
Evidence codes: IBA biological aspect of ancestor; IEA electronic annotation; IGI genetic interaction; ISS sequence or structural similarity

Genes annotated directly (2):
- rhr-1 (Ammonium transporter AmtB-like domain-containing protein): enables, IGI with SGD:S000003353, SGD:S000005086, SGD:S000006342 PMID:25740900; IEA; IBA
- rhr-2 (Ammonium transporter AmtB-like domain-containing protein): enables, IEA; IBA; ISS PMID:25740900

Genes annotated directly: enables, IEA; IBA (4):
- amt-1 (Putative ammonium transporter 1)
- amt-2 (Putative ammonium transporter 2)
- amt-3 (Putative ammonium transporter 3)
- amt-4 (Ammonium transporter)
